ZNF569 (zinc finger protein 569)
Homo sapiens, ChEA3 tissue library, cervix

Content: genes co-expressed with the factor in samples of this tissue

Co-expressed genes (300):
MAP9, ZNF256, GRPR, SH3BGRL2, ZNF625, SALL2, ZNF134, ERICH2, LLNLR-285B5.1, ARL2BP, RAMP2, MOCS1, UBE2Q2, ZNF736, EPB41L5, SMO, FABP5P7, ZNF608, EHBP1, ZNF32, FRMD4A, AC027612.6, GRIP1, STARD13, ABLIM3,
CYP2U1, NBPF3, FHOD3, ZNF658, WASF3, CSNK1A1, STX6, HOXA1, CREB1, PAQR7, MOSMO, L3MBTL3, EHD3, CYYR1, LHFPL6, HDHD2, SGMS2, ZNF845, CSNK2A1, ZNF415, ZNF879, GAS6, ELK3, ZNF354C, SEPTIN2,
PIP4P2, ZNF211, TMEM265, ZDHHC20, MAL2, RAB18, RP11-566K19.5, ARHGEF25, ZNF718, FOXA2, CTNNBIP1, NXPH3, MAX, KLHL5, RP11-611L7.2, CLCA3P, MEX3C, COCH, ADGRL3, EHHADH, ANKRD40, RPL7L1P1, ZNF649, ZNF699, ZNF730,
HOXB4, SMAD1, C3orf38, CRISPLD1, THSD1, AKT3, ZNF287, PRSS3, ANKRD6, JCAD, ZNF525, TTC3P1, PRICKLE1, SNX18, IVL, MTURN, SH3BP1, CERS6, ANO1, ZFP28, HOXB2, TUBBP5, ENTPD3, ZNF606, GJB6,
BMS1P10, MMP16, EDNRA, RNF2, ZNF137P, TRPC1, PCGF3, NAP1L2, KLF17P2, IDS, ATP10D, RAB27B, ABTB3, CCND2, P2RY1, SPOPL, CNIH3, NRP1, ZNF773, TMED7-TICAM2, UNC119B, HOXA9, PAX8, PLN, SCEL,
GJB5, MAGEE1, FGF11, TMEM98, ZNF28, SMOC2, ZNF404, NUDT11, C21orf91, APOA1, MALL, DPY19L4, LINC00431, AC006116.27, FOXD1, SOX5, DYRK3, RCAN3, BRMS1L, PIWIL4, NPPA, PGM5, ERMAP, TBC1D2B, DIP2C,
KCNMA1, PCDHA12, HOXA4, XYLT1, WDR7, TP53TG3, RP11-255H23.2, TMEM26, ZNF254, GPR15LG, RNASE7, PEG3, FKBP1B, LNX1, TRHDE, RP11-794P6.2, PCDHGC3, SLAIN2, GASK1A, RASGRF2, DZIP1, ZNF140, TBC1D14, HDAC9, STON1-GTF2A1L,
ROCK1, GPN1, ZNF702P, PTPRD, MGAT2, LRRC8B, GPR176, APOBEC3F, JAZF1, MACROH2A2, CXXC4, NCK2, TMEM256-PLSCR3, SCN9A, MED27, RP11-618P13.1, KATNAL1, TMEM200C, SCN3A, FAM184A, TTLL1, ZFP90, HNRNPCP7, PRDM2, ZNF853,
SYNJ2BP-COX16, SPTLC1, SCN2A, ZSCAN23, RPL23AP7, GASK1B, TET1, PABPC5, CARD11, TCF7L1, OR1H1P, MAPK8IP1, SYT9, RP11-413E6.11, GPR162, ZNF410, SNCA, ATP6V0E2, TRO, GPRC5B, ELMO2, NUS1, PCDH20, ZNF763, DRC11,
EVC2, HSD17B3, HEBP2, ZNF22, ZNF518B, ZNF883, MBNL1, TMEM132B, CUL5, KDM4A, NLRP3P1, MRPS6, AC090774.2, ELOVL4, PPFIA2, MRGPRF, CDH1, GJB4, ZNF420, DPY19L2, YAP1, CBY1, FOXN3, ETNK2, PGAP4,
ZNF491, RP11-248C1.3, RP3-393P12.1, MYADM, RP11-1277A3.2, GPAA1P2, DPT, IFT70A, MFAP3L, AC013461.1, LAMA2, KCNJ8, APBA1, NGFR, TPM1, ZNF436, MCC, SNRPCP3, DAAM2, SRPX, OVOL1, RARB, DDIT4L, PLPPR5, SYNJ2BP,
LDB2, ZFHX4, NIN, RUNX1T1, PTMA, RP11-494K3.2, TUBA1A, MOB1A, CCDC74B, AC006116.20, CTTNBP2NL, FSIP1, RADX, CTD-2583A14.9, IFNWP19, RP11-815J4.6, STARD5, ZNF658B, PODN, RP11-346J10.2, CCDC8, CXorf49, CXorf49B, KIAA1549L, THSD7A
